# positive regulation of sphingolipid mediated signaling pathway

Organism: Bos taurus
Source: Gene Ontology annotations
Aspect: biological process
Evidence codes: IEA electronic annotation

Any process that activates or increases the frequency, rate or extent of sphingolipid signaling.

Genes annotated directly (1):
- SCARB1 (scavenger receptor class B member 1): involved in, IEA

Identifier: GO:1902070
Synonyms: up regulation of sphingolipid mediated signaling pathway; up-regulation of sphingolipid mediated signaling pathway; upregulation of sphingolipid mediated signaling pathway
Parent terms: is a positive regulation of signal transduction; is a regulation of sphingolipid mediated signaling pathway
Regulates: positively regulates sphingolipid mediated signaling pathway
